# TFAP2C (transcription factor AP-2 gamma) (part 4 of 9)

Organism: Homo sapiens
Source: GTRD 20.06
Method: at least one ChIP-seq meta-cluster of the factor in the promoter, -1000 to +100 bp from the transcription start site

Bound genes, continued:
GKAP1, ZNF321P, ENSG00000274259, CLIC6, GBGT1, MIR320A, FHDC1, SDHAF3, ENSG00000253390, SPTAN1, KDM4B, GPNMB, LYPD6, TAF6, AC026770.1, ENSG00000278962, AC005746.1, RPL31, AC093799.1, AC016027.1, SAFB, DSTYK, LCE2A, TBC1D8B, KCNK3,
AC003965.2, TSN, UBE2Z, PLD3, TAL1, FAM180A, INO80D, ENSG00000273537, XAGE5, DDX47, KIF1A, CCDC167, ANKRD11, DPP4, R3HDM2, NME1-NME2, AC137579.2, ENSG00000271874, TRGV5, DRAP1, ZKSCAN7, IGFBP3, ENSG00000228247, DHRS7, OPRL1,
CAPN9, NARS1, PITX1, HOOK3, OTULIN-DT, ENSG00000276784, SNRPA1-DT, CYP2J2, AC105046.1, NDOR1, ENSG00000234928, VCPKMT, RPS17, PKP4, PIWIL1, AL136115.1, AC005863.1, CACNA1B, CCDC42, LINC01819, LINC00667, SERTAD4, ADAMTS2, PPM1F, AKR1A1,
COL9A1, RB1-DT, TNFAIP1, ZNF33A, ENSG00000278324, LINC03125, TEX9, DAP, FREY1, AC023137.1, ZNF704, AP003717.1, MRE11, BHLHE22-AS1, GRIA2, LINC02868, SLC1A4, UBA1, ILF3, TPCN2, TIGD5, MIR6821, ELN, PET100, GTF2IP4,
RNF166, TET3, LRRC37A7P, NOVA1, PI4K2A, AP001267.2, MIER1, SPPL2C, AL031670.1, KLK4, AC018766.1, GNAO1-DT, AC087311.2, ENSG00000267797, CERCAM, GPR148, ST8SIA4, KIF18A, VGLL4, PSTK, LINC03109, ENSG00000278952, ENSG00000230658, TMEM179, FHL1,
PAAF1, TMC1, ZNF394, NDUFA3P2, ATL3, CTXN1, OPRD1, AC011511.3, PGAP2, MIR378A, SEC14L2, FAR2, MIR661, PCED1A, HOXA9, EDARADD, COX6CP7, UBL5, NAA25, CNOT6L, ENSG00000278334, LIPT1, AC018552.3, IFT81, UBE2D2,
CORIN, CNOT7, STAT5B, GK, AC090826.2, ISY1, BET1, GRWD1, RNPC3-DT, WDR11-DT, ENSG00000264845, NYAP1, CTXND1, ENSG00000183308, ZC2HC1A, THAP7-AS1, APOC1P1, LINC02412, DDX23, AC007220.1, ATG14, CD27-AS1, ARID5B, ELP6, ENSG00000244300,
TTC7B-AS1, IGHM, ENSG00000224786, SEMA4A, C22orf39, TYW3, SCML2, ENSG00000231793, AL021878.2, AC145423.2, PFKFB3, RNU1-123P, SAC3D1, LTB4R2, CCNL2, AL512274.1, REPS2, PLA2G2F, ENSG00000230026, LPGAT1, CYP3A5, GMNC, GNPDA2, ARFGEF2, ZMIZ2,
VASP, DIAPH1, PRR15L, ERAL1, THAP2, ENSG00000226864, SKP2, NKX2-5, VCP, BUB3, CLEC4OP, ENSG00000236352, MIR34C, ENSG00000275674, IL32, MTRR, TMC6, CT70, ENSG00000244036, AL445183.1, HERC3, IPO8, SFTPD, CEP295, PHF3,
AC090527.3, PLSCR1, MORC2-AS1, NUP37, NCBP1, RUFY2, ENSG00000280778, AL596087.3, REXO5, SNORD27, AC007663.3, SOCS3, FAXC, NR2F2, TAB1, LOC124904544, AC067930.1, ENSG00000267725, TRPC4AP, LAS1L, STARD4, CXorf38, SYNGR2, NABP1, KHK,
ZNF337, TFF3, MICU3, ARID3A, GID8, EMP2, TSPAN31, NRIP3-DT, SMOC2, CAVIN3, NEK7, ENSG00000119812, PPP6R1, CD52, RPL18A, NPHP3, ISX, KRT8P12, PSMB1, AL450468.2, OSMR, SLBP, ENSG00000282097, ENSG00000239995, FER1L4,
LTN1, C1QTNF1-AS1, PIGL, IFT52, STMND1, LRP3, AL049796.1, ANKRD24, SNORD48, MAB21L4, QTRT2, ENSG00000258457, CNPY4, PHF1, ADAM23, ENSG00000259712, GZF1, AC092574.2, EEF2KMT, USP1, DAPP1, AC012409.1, TMEM220, PRKAB1, ENSG00000270699,
LNPK, GGACT, AL160006.1, SLC22A5, CRTC3-AS1, SS18L2, ENSG00000257271, ZNF655, AP003393.1, LINC01194, GSK3B, FERMT3, PGGT1B, ENSG00000256196, PRPF39, EFEMP1, ORC5, CWH43, PODNL1, AC008083.3, ZFP36, SOX30, ENSG00000231584, FAM169A, FARSB,
AGO4, SLC49A3, NUP50-DT, AL590822.1, MND1, ZNF738, LINC00670, ZNF319, LINC01703, VPS35, AC009102.1, TCEA3, H3P29, ATP2A1-AS1, TMEM145, Y_RNA, AC026202.2, GART, SHROOM4, CTSL3P, ENSG00000258657, TOB1, LMO2, HNRNPL, TBC1D1,
EPHB1, RITA1, RPAP2, PNPLA2, ENSG00000243538, MED28-DT, SHFL, SLC32A1, ZUP1, ACSBG1, SEPTIN4, AC012409.4, RNF180, PRKX, ENSG00000282933, FGF18, GHET1, MKLN1-AS, AL133240.1, RPL34P1, PHAX, ENSG00000244422, CEMIP2, WASHC2C, LTAP1,
SNAP23, AHSA2P, EIF1AD, ENSG00000269307, MRPS27, AC104135.1, SLF1, ZNF281, PSMD7, C2orf42, SIDT1, FBXO30, ZNF839, ENSG00000279122, ZNF736, PCBD2, RPS11, ETNPPL, AC018730.1, ENSG00000228917, KIAA1614-AS1, PFKL, SLC25A16, ENSG00000283263, ENSG00000250349,
RNF168, ENSG00000239801, PAWR, CATIP-AS2, PAG1, ENSG00000237980, ENSG00000256276, ELN-AS1, ITGB8-AS1, FPR1, ZNF774, LINC01433, ENSG00000237786, TAB3, SPATA24, LUZP1, ENSG00000251003, SPATA4, CARS1, IGFBP6, HDAC5, MPC1, RNU5F-8P, SPDYA, CHRM1,
ATP6V1C2, RPL17-C18orf32, LNX1, PXDC1, NSUN4, RN7SL472P, ENSG00000267321, AFG2A, FADS6, MRPL49, ENSG00000225513, MAP7D1, AC090679.2, ANO10, ENSG00000280046, LINC00857, NCK2, ZMYND10, ENSG00000255292, YWHAQP7, MRPL58, EVA1C, ENSG00000273015, AC121764.1, LDAH,
PTRH1, IGF2, LGALS1, ZNF808, RABIF, RUFY1, ZNF786, ENSG00000273249, SDHB, CELSR3, ENSG00000279450, IL4I1, PHYHD1, MXRA7, ENSG00000261265, PRADC1, CMC2, KGD4, ENSG00000258666, LOLI1, MAP4K1-AS1, ACTN3, LINC02482, LSM2, ATE1,
TRADD, PFDN4, AL512380.2, NEURL1B, ATP2A3, MAP3K8, ENSG00000273047, RN7SL623P, MGME1, ENSG00000280277, HSPA5, ALPK1, TKT, SKAP2, FGF9, ABL1, CERT1, RNF6, RRS1, LOC101927708, H1-4, ENSG00000229291, ENSG00000159247, BZW2, NDRG2,
AAMP, DDIT3, ISLR2-AS1, SLC22A11, SLC71A1, AL512288.1, DDA1, CYC1, AMN, PEX5, LOC124903670, HLCS-AS1, MICOS13, ZNF682, SLC45A1, MEOX2, SNORA71D, ZNF511, NMRK2, DAPK1, RASEF, EXOSC6, RPL13A, CDH26, DAZAP1,
ENSG00000230992, GNB4, ENSG00000184220, AC051619.6, ZNF503-AS2, TUBAP10, CIC, ERCC6, IRAK1BP1, C19orf38, FLAD1, ZNF25, AL158211.3, BRD8, PTPN18, ENSG00000270713, ENSG00000237380, BAALC, SH2D7, LOC101928295, ACSBG2, FO704657.1, SNX4, NLRX1, PCNX4,
GARS1, ELAVL2, ZNF221, AC090607.5, MEGF6, EZR, ETFDH, C19orf81, PKIB, OSGEPL1-AS1, BIN1, VNN2, ACRBP, DCAF11, PEX1, SLC15A3, SPRED3, MIR3621, LANCL2, NOXA1, ENSG00000250362, FAM217A, RPS26P23, ST7-AS1, RNF186,
SGK1, SMURF1, THBS4, LOC101927608, ENSG00000249240, COQ8B, MAL2, PLAGL2, TMEM51-AS1, PHKG1, GS1-24F4.2, GLT8D1, GLI2, RBP1, CD72, SHC4, MAGEF1, SLC7A8, FBXO16, SNX27, ZPR1, CREB3L2, LRFN5, DOCK11, LINC02408,
PCBD1, MAPKAPK5, TEX54, MYL10, RPGRIP1L, ESRRA, CA2, PRXL2A, SLC38A1, ARL6IP1, ARL5C, WSB2, AC092807.3, LOC375196, ENSG00000254182, AC023794.5, IL17RA, BRI3BP, ABCC1, AL139161.1, HSD17B7, VMA12, ENSG00000251550, ENSG00000268543, TFAP2B,
AP003031.1, CASD1, GRAMD1A, CACNA2D2, AL357558.1, TRIM59-IFT80, LOC100287355, IL27RA, ENSG00000273025, HILPDA-AS1, RAD51-AS1, PKP3, POM121, RN7SL521P, TK2, ENSG00000266955, MRPL34, AC015802.1, EPIC1, IFFO1, LINC00467, AC007663.4, ALDOC, UGCG, MT1F,
MREG, PCAT19, EXTL2, LOC729732, TNIP1, ENSG00000139323, SYNPR, ATP8B3, ENSG00000274934, TFIP11-DT, CDYL, KLK7, ENSG00000205794, TMEM223, REXO1, TRIM39, RNF43, SETD2, SPATA17, MYL12A, ENSG00000224963, TEKTIP1, RPL10P13, AC138230.1, SOD1,
ENSG00000239911, SCARA3, TRIM34, ENSG00000242736, AC142472.1, APAF1, ALDH6A1, AC090692.1, B3GALT5, CCNT1, NPHP1, AC009119.2, GPLD1, ENSG00000253882, PARGP1, AC025437.4, ENSG00000279161, ZZZ3, ACTL6B, PDGFRL, LOC107986837, AP1AR, SCLT1, UBE2J1, ENSG00000237074,
ENSG00000280177, AP1S1, ZNF789, PSMA2, RNU6-450P, AZI2, ME3, MYCNOS, ASTN2, AP005329.3, RHNO1, RASGEF1C, CAST, TMEM230, WWC2-AS2, ANKAR, RHOC, ZBTB12, ENSG00000249673, AC005785.1, FZD8, DFFA, FAM43A, AL139424.1, UROD,
GTF2E1, SH3GLB2, ZNF580, AC084018.1, AL031663.3, DNMBP-AS1, ENSG00000264907, AIPL1, ATF3, POLR1B, ORMDL1, ZFAND2B, TMX4, RBBP6, EP300, PSIP1, TRAPPC8, STRA6, AL589739.1, ENSG00000269145, ENSG00000233203, SLC24A4, NPEPPSP1, SLC35D4, CSPG4P13,
ASAP1, SELENOO, ZDHHC5, HOXA13, REC8, GNRHR2, NDUFB4, PLCB1-IT1, NABP2, FAM25G, MIR5008, PAMR1, MMP13, AGPS, NTAQ1, ADAMTSL2, EML4, LINC02889, TAF9B, AC092567.1, F12, PATJ, SGSH, USP35, ARHGAP18,
TXLNG, LINC01504, MIR5685, KPNA1, MCMBP, ENSG00000271855, BTBD10, ENSG00000233028, DPP7, MEIS1, GNG12, AL583852.1, LIMS2, KEAP1, HSPA4L, ARHGEF17, ENSG00000276528, LOC124904917, ARIH2, VIM-AS1, ENSG00000225173, IRF3, ENSG00000235910, MCM9, BTBD9,
AC009093.4, MRPL45, TMEM182, PTPN7, METTL26, PARD3, EIF2S3, GPSM1, MIR4780, TBC1D32, RCC1L, ARID1B, SEC24D, LRCH4, H2AZ1, MMP1, AL035427.1, AC025048.1, HUNK, TPRG1L, LINC00334, ENSG00000260104, ENSG00000250385, TMEM154, TSPOAP1,
NMI, MYOM1, RNA5SP237, SEPTIN7P9, WRAP53, ENSG00000238755, RPL26P8, SLU7, TTLL10, NOD1, KXD1, CT75, TM4SF19, GPRACR, AC092140.1, PNRC2, CPAP, ENSG00000227118, PPP5D1P, AC145423.3, ASB16-AS1, DDX39B-AS1, AC073957.2, SKOR1, AC104506.1,
SOCS1, IPMK, SLC25A34, FOXN3, SINHCAF, ENSG00000232909, RNASEL, HAGH, P4HA3-AS1, AC008655.2, LRAT, ATAD3A, SLC25A27, ANKRD13D, IKBIP, WDR5B, PKM, RNF135, LOC100130612, PKD2, ENSG00000238279, TIMM9, SLC25A4, PDZD4, ENSG00000232104,
INPP1, ENSG00000267692, MIR299, AC005391.1, ARPIN-AP3S2, CHMP3, SFTA2, GRINA, AP4M1, LOC124901122, PLEKHH1, BORCS7, ENSG00000223653, MIEF1, INPP5F, APBA2, ZNF433-AS1, EIF3J-DT, RNY1P9, SDR42E1, CXADR, CFAP52, HELT, AC092675.2, BDP1,
TMC5-AS1, KIAA1671, GUCD1, AL020997.2, PTPRD, RHEBL1, RILPL2, TMC4, ENSG00000258689, AC104534.1, RNA5SP204, CFAP69, OGFR, SPATS2L, KIN, ARL5B, ENSG00000260455, CCDC18, TSGA10, WRAP73, PRKAG2-AS2, AC092944.1, TEDC1, AC099811.5, RPL23A,
AL133467.2, TMEM164, EMILIN2, AC006435.1, MAPKAPK5-AS1, IMPA1, ADGRE5, ENSG00000273961, BLCAP, SQSTM1, REDIC1, CCDC15, KLHDC9, GALNT4, TMEM18-DT, ENSG00000253603, CACNA1A, RHBDF1, GIPR, AC068675.1, CNPY2, ELANE, AC007375.3, MRPL22, LOC105372321,
LINC00680, FAM219A, EHD1, QKI, ARNT2-DT, AC011374.1, ATAT1, UBALD1, ASB16, SCRN1, HS3ST3B1, ZNF347, SMIM20, RECQL4, SELENOK, SLITRK5, EPCAM, ACAA1, TGM5, FBRS, LINC01011, BCL6B, ACADVL, IL27, IL23A,
DHX40, KLHDC2, FAM78B, TRIM5, ENSG00000270542, ZNF234, PON3, ENSG00000271741, ZNF316, FADS1, CCDC25, ENSG00000186184, AL136301.1, PMS2, TRPC6P9, LOC124900193, AL359710.1, URM1, PALM2, AC104985.1, DNAH17, RDH13, PSD, ADGRB2, ITGB8,
U2AF1, SNRPA1, DNAL1, ALKBH1, EIF3L, PPIA, GPR75-ASB3, RBPJ, GTPBP6, EXOSC5, ENSG00000277511, ABCB10, ENSG00000268870, EFCAB14, CPOX, ENSG00000217897, AC004946.2, KRTAP10-4, CANX, TUBA4B, LINC00165, ENSG00000254886, LMAN2, CSF3R, ENSG00000237004,
GCA, ITGAX, RIOK1, PANK3, ENSG00000267699, SACK1G, TNNI3, LAPTM4B, FTSJ3, AL139035.1, LOC730098, ENSG00000258793, PTPRA, ZNF598, LOC100288123, RN7SKP92, UBIAD1, SHISAL2B, ENSG00000279555, GLB1L, PROB1, GPR139, P2RX2, ZNF600, SPATA18,
DDX11L10, RPS14P6, ARMCX5-GPRASP2, MIR512-2, UBAC2-AS1, ENSG00000254680, RAB3IL1, AC034206.1, H3C13, NAA30, LAP3, ATG16L1, ARF5, YLPM1, PPM1J, ENSG00000256594, ZNF16, SAMD14, ZNF555, ZNF37A, FBXO32, MYBPC2, ENSG00000226954, MIR6737, ENSG00000265257,
DKK3, SNW1, SYT16, BCRP2, ENSG00000258777, NDUFS4, MIR1827, LOC645967, OSBP, ENSG00000283430, AC243773.1, SIGLEC1, YPEL1, MAPK8IP3, VCAN, ALDH9A1, SCRT1, AC068987.2, SRCIN1, ZNF107, CST9, ENSG00000248128, H2BC12, Z98752.4, CRTC3,
TEX30, ENSG00000240216, FXR1, ENSG00000274798, STAM2, ENSG00000154874, ASF1A, CDH24, ERGIC2, BEST2, TTC27, ENSG00000259275, C8orf76, SNORA52, SNHG20, ENSG00000251249, NUTM2B-AS1, KIF1B, MON2, AOX1, PROX1-AS1, CYB561, hsa-mir-423, RPL10P8, LCTL,
TXNDC17, PSMB8-AS1, TAT-AS1, APOLD1, EGILA, SVIP, EEIG2, LCNL1, AC061975.7, ECD, ENSG00000223635, ZNF423, AC093523.1, NAA38, MAD2L2, UCK2, AC103925.1, ANK3, UPK3A, CRCP, PRKAG2, CLNS1A, CMAHP, MIR1224, SSR2,
AP001178.1, B3GNT9, WFS1, SCD5, ENSG00000255136, NHLRC3, ENSG00000244619, C14orf119, MTMR9LP, RNU6-886P, TMEM107, OR2AM1P, ENSG00000270839, SLC25A19, LRSAM1, SOX17, MOB1A, NEDD9, PCLAF, RNU6-2, ENSG00000253125, DPP3, CRBN, MT3, LINC01503,
STAG3L4, LTBR, HHIP-AS1, GPR19, PIGO, HSPB2, MIR6781, TMEM134, STXBP2, MFF, TBC1D30, RN7SL113P, ENSG00000280734, WBP4, SHISA2, CDKAL1, AC022167.2, PEX6, LAD1, GRAMD2A, HOXA5, ZNRF3-AS1, PALM, UHRF1, FNBP1,
CMC1, GBA1LP, MTPAP, ASXL2, RPL3P1, SLITRK4, ENSG00000236894, GALM, AL136307.1, SCAMP4, ARHGAP20, MRPL4, CISD2, RPS12, B4GALT4, SMIM10L2B, SLC22A31, NKX2-3, MIR302CHG, ZFP36L2, YBEY, ENSG00000270578, ARL13B, SFXN1, ENSG00000280265,
LOXL4, FCSK, GNA13, ZNF230, MIR5089, PDK3, NECAP1, LOC124904642, ROBO2, ENSG00000240050, SLC4A7, ENSG00000250409, PTPN11, AC010761.2, GON4L, POLDIP2, SLC35D3, MAFK, ENSG00000259863, FBN1, MMP16, BACC1, RN7SKP193, ACADS, FIS1,
ENSG00000267618, ZNF521, MBP, SFPQ, ZNF180, PTGFRN, GORASP2, CLPTM1L, ENSG00000275689, SRGAP2, ARMCX6, ENSG00000236643, MKRN3, AC079031.2, AL031432.3, AC011815.1, SPTLC3, CFAP70, SMIM15, SRP14-DT, CCDC66, PIGC, AC011455.1, SMIM29-AS1, FAM184A,
RPS24, COA1, GALR1, ENSG00000240524, DGKE, MYO19, ANKRD20A11P, ENSG00000259421, AC004263.1, PRELID3BP5, CMTM3, COMMD8, RNF213, DCAF16, ODAD4, RN7SL499P, CTU1, NAT1, TEX38, SLC10A7, ENSG00000281808, NFIL3, CEROX1, PANK1-AS1, ENSG00000204584,
ENSG00000225026, TDP1, SS18L1, RRAGC-DT, CYP4F3, SLC40A1, GLS, AP001412.1, ZYX, THOC6, LIPE, MIR6779, RNVU1-26, SACS, AL365181.4, WIPF2, OXR1, AL139420.2, ENSG00000215440, ENSG00000263307, ZNF417, MIR4674, ENSG00000259532, EXD2, FADS2,
DGCR6L, NEMF, MCU, C9orf163, HYAL2, ENSG00000218018, ENSG00000262587, SMYD2, OGA, AC003988.1, PPM1A, INPP5B, KBTBD2, ADGRF1, LINC01285, DHX35, MELK, CD276, TM7SF3, AJUBA, HMOX2, AC048383.1, ENSG00000261072, KAZN, ENSG00000248015,
LRRCC1, SOX18, FGD2, LMAN1L, ENSG00000257488, ENSG00000271192, RFX4, SAMD3, IGHMBP2, AL356740.3, CDKL3, WSB1, ENSG00000237601, ATF4, TRMU, XPO6, ADARB2, BRSK1, ZNF578, FN3K, ENSG00000224614, ENSG00000267640, DSN1, BLOC1S1, BTAF1,
RPS27AP4, PIWIL4, TARS3, ZBED5-AS1, YTHDF1, PRG2, ENSG00000226435, ARX, TRIM7, NMT1, SERPINB8, GRAMD1B, FAUP3, SLC26A11, KATNA1, DKFZP434A062, BACH2, DLG4, ECM1, NADK2, DNAJA1, LOC100128079, ZNF892, LOC101927572, MT-TA,
PRPF6, ENSG00000258971, IGDCC4, AP2S1, GLUL, LSP1, SHMT2, ARVCF, MIR5582, LYPLA1, CHMP6, ADGRL2, LINC00336, HNRNPAB, LYNX1, TEX14, UBA2, JAK1, RNA5SP488, DBNL, POLE, ETNK1, TBPL1, AP003100.1, SLC25A10,
VSIG2, INTS2, POLG2, AZGP1P1, USP25, AHNAK2, CCT6P1, TMEM120B, AL157904.1, PDE3A, RPS27, CLCN7, ENSG00000229421, ISOC2, B3GALNT2, SIRT2, RPL10, ZNF785, DNPH1, EXO5, DDERMMAL, SMC1B, NUDT13, LINC02168, PTRH2,
ATP5MGP7, TMEM87A, KTI12, RAET1G, ENSG00000235182, AC024361.1, F2R, PROSER2, LAMTOR4, ABCA2, F2, ENSG00000225920, PLCL1, ENSG00000177418, LINC01336, AF067845.4, ACSL6-AS1, RPS20P29, DDX24, EPCIP-AS1, AP5M1, MT-TM, QSOX1, DAB2, ENSG00000227634,
PLCE1, ENSG00000258017, SLC2A14, ENSG00000271938, TOLLIP, MIR4756, CPT1C, ENSG00000281938, PDE4B, TMEM259, CELSR2, CHD3, INAVA, FYRD1, RAP2B, RP2, FHOD3, ENSG00000221081, NCEH1, ENSG00000283627, LINC02611, TRMT1, CYP17A1, MUC5AC, DPP8,
PGM5P3-AS1, RNF215, ENSG00000267144, NCKAP5-AS2, FRS3, P3R3URF-PIK3R3, ATF6B, SLC38A4-AS1, IRF2BP1, KDM5B, PLA2G7, TTC39C-AS1, JRKL, VAMP1, TSPAN1, EIF1, AL354836.1, ACVR2B, HMGN5, CWC27, ENSG00000255949, ENSG00000279005, TM4SF5, AL583722.2, EGFLAM,
ABHD18, EEA1, LIMS1, RPRML, SDCCAG8, LINC01291, LINC02908, PLA2G2A, TMEM38B, ALG9, ENSG00000267506, FAAP20, PRO1804, KANSL1L, SPATA12, ENSG00000224887, SORD, RNU5E-10P, RNU6-800P, U7, ENSG00000256030, LINC02509, FXYD6-AS1, ENSG00000267416, APOLTP,
ODF2, P3R3URF, ICAM4-AS1, ENSG00000271680, ABCC2, FAHD2A, DLEU1-AS1, HSPB6, BDNF, SP1, ATP11B, GALE, LRRC1, GJD4-AS1, NFIC, MRPS26, LINC01925, ENSG00000279320, LRRFIP1, RBM26, MIR431, RNF32-DT, TENM4-AS1, ENSG00000226425, RN7SL563P,
AC011500.3, DCUN1D1, GNA14-AS1, CD22, CCDC163, LOC124903074, AC021242.3, LOC124903629, ENSG00000261147, FGFR3, RBM15, UBXN11, CAMTA2, ENSG00000245526, POLA2, GPR156, VPS52, DDX21, ENSG00000278999, TSPAN4, AL157400.5, RNF130, FGFRL1, ANGEL1, DNAJB9,
ITFG2-AS1, AL365436.2, MT-ATP8, LATS1, RCN1, MON1B, CLEC1A, AC138028.3, HMGB3P22, SAP30L, MARCHF10, LOC124900453, CENPP, ENSG00000245330, WDR91, ENSG00000250061, ENSG00000271064, MEN1, ZFP28, XRCC1, THEM4, ALOX12P2, CWC15, MIR1470, AC134772.1,
FOXA3, UBE2M, POGLUT3, ENSG00000235586, AC087627.1, ENSG00000259374, ENSG00000227379, DGKQ, GREP1, AC078880.4, AC021739.5, OCA2, AC091965.1, CLTB, ARRB1, LOC105371773, LRRC45, ENSG00000279306, TMEM30A-DT, PPP1R3C, TMEM192, PDCD11, ENSG00000254916, MIR449C, SEL1L,
NFIB-AS1, PTK7, AP001062.1, PAXBP1, PHF13, SBF2-AS1, DDX31, LINC01999, STUM, ADAMTS7P3, TINF2, ENSG00000260806, WASHC4, MOAP1, ENSG00000237982, ADAMTS14, ENSG00000271443, CASC16, SNX17, GAR1, ENSG00000258507, ENSG00000230104, PRTG, RNU6-111P, RECQL5,
AEBP2, RPTOR, ENSG00000262728, PTAR1, NPTX2, C12orf56, LINC01097, MPP3, CLDN22, LINC01143, MIER3, DNAAF4-CCPG1, EMC1-AS1, RERE, AL135960.1, ASPG, MIR4256, ZNF615, CPZ, SLC27A3, DCXR-DT, GPR158, LRMDA, AFMID, OAZ2,
HEATR6, CDC7, LYPD3, NUDT16, CIAO1, SLC39A1, AGPAT4, GNG2, CLUL1, DHH-AS1, AC116036.2, RPL36A, AKAP1-DT, SYVN1, DMRTC2, L1TD1, PDE6B, H6PD, RN7SL556P, TNFRSF10B, BNC1, ENSG00000279811, CFAP300, KLKP1, NOS3,
SPG21, OLAH, DNMBP, PDE4DIP, AC009065.1, ADAMTS5, ENSG00000279962, TMEM143, ARL2, RN7SL446P, LOC102724877, PSMA3-AS1, BDNF-AS, RUNDC3B, ENSG00000270976, NUP214, LINC00654, CYLD-AS1, RPRD1A, GARIN5B, PRDX4, VAMP5, NDUFA6-DT, ENSG00000236936, VDAC3,
ZBED5, PDE4D, AL357314.1, C19orf25, GALK2, WDR44, PRR11, ZNF26, ZNF609, SEC22A, AC034187.1, H2AC12, DEFB132, PDHX, RNU7-95P, RBM19, AC079248.1, ENSG00000180385, MIR3177, AL807752.3, XRN2, AC004908.2, ENSG00000253917, POMGNT2, CSF3,
ECE1-AS1, MYH9, ULK3, PAK2, SUMF2, RNU6-826P, ZDHHC4, AC012501.2, FOXD1, MCIDAS, AC073508.3, BIVM, CUL4A, SETBP1-DT, TBC1D8, MAP3K14, CELF2, CYFIP2, IARS1, SAP130, COG7, CFAP298-TCP10L, CDPF1, PSPN, TAF3,
ECEL1P2, MYLK, RASA3, SRPK3, TEX19, EPGN, ENSG00000232202, ENSG00000230555, LINC01910, CRB2, BRMS1, AL121790.2, LINC02749, BCL2L1, FRG1FP, AC105345.1, PIP4P1, EIF2AK3, TMEM201, HDAC6, PDCD6, ENSG00000274293, EML5, LINC00339, LOC101927143,
RIPOR3, LRRC8D, LINC02554, RBM8A, MMACHC, ENSG00000232546, ENSG00000225401, MEIKIN, TUBG2, RFT1, RANBP3, SLC37A1, EXPH5, ADTRP, AC104389.5, MSI1, ENSG00000277828, ARHGAP42-AS1, PAX9, PXT1, ENSG00000278975, ENSG00000256077, DLC1, BCAT1, SYP,
LOC105373496, ENSG00000230337, SPAG4, ENSG00000111780, AF129408.1, ENSG00000272298, LMO1, NRM, ENSG00000267591, AC145207.2, MT-TW, CIB4, ENSG00000225446, VPS13A, KCNQ1OT1, MAP1S, ENSG00000250677, RNU6-1044P, MAFB, RPL21P25, LINC01387, RAP1B, KCNN2, ENSG00000243584, SULT1A2,
CDC37L1, GUCY1A2, HSD17B1, ENSG00000255965, ACSS1, PCGF3, MOXD1, LIX1L-AS1, UNC93B1, HIVEP2, UAP1, LINC00881, ENSG00000253865, ARHGAP40, DYNLL2, PEBP1, ENSG00000229666, LPAR5, DYNC1I2, CACNG6, NUCKS1, ZNF699, RPS29P20, TFF1, FCGRT,
HIST1H3C, GOLGA7, TSPAN3, S100A2, AL928654.2, AP001628.2, ENSG00000259755, SH2D3A, SLC9D1, AC006058.1, MIPOL1, ENSG00000277563, GTSF1L, ENSG00000237620, FFAR4, SLC29A1, SPAG16, DHRS4L1, AC018553.2, CD300LG, ZW10, ENSG00000257303, EVA1A, USP11, ENSG00000275559,
CALY, ZNF768, ENSG00000269303, CCDC200, UBL3, MIR22HG, CBY3, DAP3, RNU6-601P, TTLL5, SIX5, STAMBPL1, RAB12, AJ006995.1, AC007849.1, FAM110B, AF038458.2, ENSG00000248293, APBB3, AC005394.1, ENSG00000224277, ERLNC1, WNT7B, EGF, BBOX1,
YPEL3-DT, DCBLD1, ENSG00000243352, RNF227, MTHFD2, RAD51D, ENSG00000282827, NINJ1, MIR4999, HS6ST1, NUBPL, ANGPT1, ENSG00000215790, SUGCT, H4C11, PLEKHH3, WSCD2, WDR87, C1QTNF2, PRDM9, ENSG00000267750, ENSG00000269741, HTATSF1, PTPDC1, DHRS12,
GNB2, SKAP1, FREM2, ENSG00000216624, SH3GL2, PAN2, LOC100288637, GLYATL1-AS1, ENSG00000225549, NLGN1, SYS1-DBNDD2, MDM2, LINC01411, ERRFI1, MIR3131, ACTR3, ENSG00000279527, SERHL, ENSG00000232848, RAB17, ENSG00000277542, ENSG00000228322, FABP3, APPBP2, TUBB8,
PLPP3, OCEL1, HSPB9, DOP1A, RNF24, LIN7B, DPH6-DT, LYST, PPIL4, AL135905.1, SLC30A1, SLC30A6, GOT2P1, ENSG00000280161, ENSG00000228201, ACP7, ENSG00000283000, ZNG1E, HCG20, IL18, WARS2-AS1, EHMT1, GLI3, RN7SL615P, PLEKHF2,
ENSG00000236164, ENSG00000230832, NECAB2, COPS5, MIR4531, ENSG00000261882, NBPF9, CTNNBL1, LINC01990, RRAGA, MIR6860, IGLV1-47, ENSG00000235108, CTC1, MYO1E, USP48, COXFA4, LOC122526780, LINC00273, MTAP, AC005379.1, AC018653.1, ENSG00000260005, MUC19, ZNF595,
ATRN, LOC124904411, CDH19, STARD13-AS, PGBD2, GBX1, KCTD7, PIP4P2, GRIN1, ENSG00000180071, ENSG00000257718, ZNF260, POLR2C, LINC02014, AC090617.3, NUDT19P6, MIR155HG, BAMBI, TMEM132D, RSF1, DHRS4-AS1, VPS4B, ZNF229, SLAIN2, ENSG00000253395,
COMMD3, AC073325.1, PIPOX, RN7SL832P, RNF115, TGFB2, NDUFB7, UBE2G2, ENSG00000264668, NME2, NEK2-DT, DUSP15, ENSG00000253120, UBE2J2, SNX8, ZNF284, ENSG00000100101, ENSG00000230400, HELZ2, ENSG00000204709, LRRC8A, C1orf52, ALDH18A1, UBR1, FAM181A,
PRCD, NPM1, MAPK8IP2, MIR3936HG, ANKRD34C-AS1, LIPC, C14orf93, ARHGEF11, SAMD8, TRAF6, PPM1G, AC025442.1, ZBTB38, GPR173, PRMT5-DT, AL138966.2, ENSG00000257681, TAF13P2, AP1G1, DOLK, FAM86C1P, RASGEF1A, TSNAX-DT, ZNF22-AS1, UST,
DLK2, RALB, CSF1, SPECC1L, SNAPC1, UQCR10, RAMP2-AS1, AC107884.2, RAB13, PAX8, RNASEH1, TM9SF1, RPL39, DGKK, AL121992.2, FXYD2, WDHD1, ENSG00000248821, CHST9, CPNE2, INSYN2B, GATD1, FKBP5, THAP9-AS1, AMOTL1,
ENSG00000280339, SCD, ZNF317, TMBIM1, LINC02790, RAB5B, LNCATV, AC008443.4, MIR3939, RGL1, MRLN, ARHGEF28, ENSG00000261553, GLB1, MAP7-AS1, CRACD, NPIPB11, GP2, MAPK6, GLUD1, ENSG00000258503, LINC00323, C2CD5, PTK6, TOMM40,
ENSG00000257818, LOC124904522, PPP1R11, AGO3, ENSG00000266190, AP000785.1, ENSG00000280163, NOVA1-DT, ENSG00000225898, COQ3, HMGB1P36, SNORD17, HSD17B6, G6PD, RNF182, ENSG00000258531, ENSG00000273571, GTSF1, GABPB1, TOR1AIP2, ASIC3, AC138512.1, ENSG00000254670, MAML3, SELENBP1,
PDPR2P, CDKN2C, MCFD2, SLC28A2-AS1, LRP2, ESRP1, HEYL, ENSG00000280607, MANF, RIC8A, SSU72, MAD2L1BP, HECW1, ENSG00000236216, ENSG00000272967, FGFR4, AP006219.1, SGMS2, AC021146.12, RTN1, DNAAF2, PPP1R15B, ZNF780B, ZC3H7A, CDX1,
PDE7A, SGMS1, BEND4, PARK7, RPP25, GPR12, BST2, ENSG00000235683, AC015871.4, KIF9, UBE3A, LRRC37A11P, MMD2, TMEM138, STK36, TMED1, RAB31, AC021594.2, LOC101929718, ZNF778-DT, CNTN4, ADGRE2, ENSG00000279672, AC005288.1, PITPNM2-AS1,
C1orf122, ZFX-AS1, ENSG00000256028, RPS19BP1, FUZ, SPNS1, SLC2A4RG, GUCY1B2, STRIP2, BLTP3B, LINC02268, PRPF8, IFI27L2, PTCD3, CARHSP1, CBFA2T3, ABCC13, ENTPD1, NR2F1, TINCR, CAMK1D, MIR135B, SIPA1L1, ENSG00000264187, AC012317.1,
MOGS, LOC102723413, ZNF232, ENSG00000251583, CALB2, ENSG00000233170, AC134682.1, ENSG00000232298, CCDC7, ENSG00000254610, SACK1H, ENSG00000268015, GPX7, EXOC7, LOC105375635, SH3PXD2B, PDCD6IP, SPART, ZNF346, MIR25, LOC105372295, ARL4C, AL358613.2, MATN1-AS1, MEF2C-AS1,
PPP1R13B, ENSG00000258016, GNA11, ENSG00000226822, L3HYPDH, GUCA2A, FNDC4, TANAR, CRMP1, AC026191.1, RPL34, AIG1, KCTD5, CD36, CXCL8, ZNF607, ZNF66, MAN2B2, DDIT4L, CTDSPL2, LGALS9, RPP21, CCND1, TBC1D10B, LRRTM3,
PDCL, LOC100996660, AL022315.1, RIMS1, WTAP, RN7SKP192, RPS20P28, SGK3, SEMA3F-AS1, ENSG00000267147, TYMP, ENSG00000231208, ENSG00000271495, LINC00898, AC012363.2, SLC12A4, ZNF239, SLC5A2, UBE2E2, RGR, ZNF527, APBB2, GCAT, GSTO2, RPL23AP85,
NAGPA, RAD9B, CRHR1, ENSG00000261680, ENSG00000232098, WNT10B, ENSG00000170919, SENP5, SPMIP6, NDUFAF3, CBX3, ELAPOR2, AC007950.2, TIMM21, TMEM200B, ALOX5, CASP3, NXPH2, LYPD6B, ILDR2, PCGF5, PDE9A, FAM89A, ASTE1, ENSG00000256083,
DDX11, BTD, ABTB3, ENSG00000203546, RABL2A, SOX10, LRP12, PPIAP36, MIR4733, FBXL4, MID1IP1, SNORD59A, GPKOW, CCR5AS, COMMD6, SOWAHD, ENSG00000268643, SPECC1, ANKRD65, SFTA3, CLDN9, AL356055.1, OSTM1-AS1, LOC105374655, PHF11,
GRB10, ZNF510, CLPSL1, SNORD118, ENSG00000223797, FAM120B, AP002761.4, KPRP, AC105137.2, LINC02015, ENSG00000267676, BACE1, TTC6, SLC6A6, URI1, H4C6, H3-3B, DPY19L3, ENSG00000166984, AC087623.2, COX11, FAM149B1, ENSG00000234967, DLL4, ENSG00000279248,
NUDT7, TLE2, ISM1, JPH2, NUPR1, PTPN23, SNAI1, GGPS1, RABL6, KRT23, HSPBP1, ENSG00000272556, COX10-DT, ZNF391, ENSG00000227080, ENSG00000184012, TRMT10A, RASAL2, RBM43, DSEL-AS1, ZMYM5, AC108863.2, AC021188.1, MDH1, ENSG00000269172,
BBS5, MT2A, ENSG00000243766, DNAH14, ENSG00000267581, DBT, CASP10, ENSG00000260233, NR2C2, GRID2, AC068389.2, AC011474.2, GOLM1, FMC1, ENSG00000249116, PKD1P6, GSTO1, HSD17B1-AS1, ENSG00000254678, ICA1, DPH5-DT, TMEM14C, ACVRL1, BAZ2B, TFF2,
MEMO1, CCDC3, WIPI1, RPL7P30, LINC01806, AP000439.3, ENSG00000229325, ALOX15, ESPN, PLIN2, ENSG00000215838, SPAG8, LCE3A, CABLES2, SALL1, SMIM30, AL139246.4, SCAT2, ZNF561-AS1, MIR3663, ENSG00000231304, AAR2, PMVK, RAB7B, KIF20B,
LOC124905176, ENSG00000280675, HAL, ATP5MF, PVALEF, RN7SL211P, ENSG00000267742, SNORA11B, AC008738.3, SPPL2A, SLC25A1, ENSG00000228616, HIVEP3, TGM2, ENSG00000253631, AC021755.3, CRADD, GFY, ENSG00000223475, CHD2, AC098850.2, PHYH, AC069148.1, DCK, FGFR1,
KCNB2, TEX22, CLK4, SWAP70, DNAI2, PIP4K2B, LINC01003, CCDC57, TRAPPC2L, AC087752.3, PPP4R3B-DT, ENSG00000229473, WDR1, CRELD2, RRAS, ENSG00000206549, SLC35E3, ATRX, PGAP1, SHF, EID1, ENSA, RBIS, ENSG00000274322, AL050403.2,
DBIL5P, PFDN1, LINC02944, API5, ENSG00000203413, INTS6L, PILRA, SDCBP, DMBT1, MORF4L1, ENSG00000234336, ZPLD1, AL512625.2, ATOH1, TMEM26, MYNN, RNA5SP60, USP3, C19orf47, LAMC1, LOC93429, STMN3, MIR4515, MEX3A, PDXP-DT,
AC092468.1, ENSG00000267346, SEPTIN7-DT, ENSG00000248278, ENSG00000235013, RRAGD, ING2-DT, PNMA8A, CDKL5, AC091180.3, RUFY3, IL18BP, ALOX15B, HOXC9, CCP110, UBR7, ZNF407, FEZ2, LIN28B, MFAP1, FAN1, RASSF6, ASNS, WDR18, RUBCN
